growth factor activity
Xenopus tropicalis, Gene Ontology annotations

The function that stimulates a cell to grow or proliferate. Most growth factors have other actions besides the induction of cell growth or proliferation.

Identifier: GO:0008083
Parent terms: is a receptor ligand activity
Aspect: molecular function
Evidence codes: IBA biological aspect of ancestor; IEA electronic annotation

Genes annotated directly: enables, IEA; IBA (25):
artn fgf1 fgf10 fgf16 fgf19 fgf2 fgf20 fgf22 fgf23 fgf23.2 fgf3 fgf4 fgf5 fgf6 fgf8 fgf9 gdnf igf2 mdk nrtn ntf4 pspn vegfa vegfb vegfd

Genes annotated directly: enables, IEA (63):
- bmp15 (bone morphogenetic protein 15)
- fgf6l (fibroblast growth factor 6 like)
- gdf11 (growth differentiation factor 11, gene 1)
- mstn (myostatin, gene 1)
- fgf13 (fibroblast growth factor 13)
- admp (anti-dorsalizing morphogenic protein)
- pdgfd (platelet derived growth factor D)
- pdgfb (platelet derived growth factor subunit B)
- rabep1 (rabaptin, RAB GTPase binding effector protein 1)
- bmp7.2 (bone morphogenetic protein 7, gene 2)
- vegfc (vascular endothelial growth factor C)
- nodal3.4 (nodal homolog 3, gene 4)
- nodal3.2 (nodal homolog 3, gene 2)
- gdf10 (growth differentiation factor 10)
- tgfb2 (transforming growth factor beta 2)
- gdf7 (growth differentiation factor 7)
- inhbb (inhibin subunit beta B)
- lefty1 (left-right determination factor 1)
- bmp5 (bone morphogenetic protein 5)
- gdf1 (growth differentiation factor 1)
- bmp10 (bone morphogenetic protein 10)
- gdf6 (growth differentiation factor 6)
- fgf11 (fibroblast growth factor 11)
- gmfb (glia maturation factor, beta)
- nodal3 (nodal homolog 3, gene 1)
- inhba (inhibin subunit beta A)
- bmp6 (bone morphogenetic protein 6)
- fgf7 (fibroblast growth factor 7)
- nodal5.3 (nodal homolog 5, gene 3)
- gdf2 (growth differentiation factor 2)
- rp1 (RP1, axonemal microtubule associated)
- nodal1 (nodal homolog 1)
- csf1 (colony stimulating factor-1)
- bmp3 (bone morphogenetic protein 3)
- nodal6 (nodal homolog 6)
- ptn (pleiotrophin)
- bmp4 (bone morphogenetic protein 4)
- nodal5.4 (nodal homolog 5, gene 4)
- nodal5.5 (nodal homolog 5, gene 5)
- bmp7 (bone morphogenetic protein 7, gene 1)
- inha (inhibin subunit alpha)
- igf1 (insulin like growth factor 1)
- inhbc (inhibin subunit beta C)
- fgf12 (fibroblast growth factor 12)
- gdf5 (growth differentiation factor 5)
- gmfg (glia maturation factor, gamma)
- nodal5 (nodal homolog 5)
- gdf9 (growth differentiation factor 9)
- tgfb1 (transforming growth factor beta 1)
- pdgfc (platelet derived growth factor C)
- LOC100490072
- gdf15 (growth differentiation factor 15)
- bmp8 (bone morphogenetic protein 8 (osteogenic protein 2))
- inhbc.2 (inhibin, beta C, gene 2)
- gdf3 (growth differentiation factor 3)
- amh (anti-Mullerian hormone)
- fgf14 (fibroblast growth factor 14)
- admp2 (antidorsalizing morphogenetic protein 2)
- bmp2 (bone morphogenetic protein 2)
- nodal (nodal growth differentiation factor)
- nodal2 (nodal homolog 2)
- mstn.2 (myostatin, gene 2)
- pdgfa (platelet derived growth factor subunit A)

Genes annotated directly: enables, IBA (19):
ambn, areg, bdnf, btc, cdnf, csf3, egf, gh2, hbegf, igf3, il11, lif, LOC105947943, manf, ngf, osgin1, osgin2, ppip5k1, tgfa
